# Chloroplast ribosome

Organism: Homo sapiens
Source: Enrichr library Jensen COMPARTMENTS
Set type: proteins located in a subcellular compartment
Resource: http://compartments.jensenlab.org/

Genes (65):
CRB1, ATP5IF1, DHDDS, RPL12, RPL36, RPL22, RIBC2, YME1L1, RPS16, MT-TG, RPS6, TSFM, RPL28, RPL27, RPL5, SRL, RPL7, RPL4, RPL14, ARG2, MTERF1, EXOSC1, ABCC10, CR1, RPS8,
LRBA, RPL21, RPS14, MT-TI, RPS18, YBEY, RPS23, PNPT1, RPL3, DDX21, SP100, RPL11, TRS-GCT4, MGAM, ABCC4, TMEM63C, RPL35, MT-TL1, POLL, SHMT1, RACK1, RPS12, RPL26, CLEC3B, RPL8,
SCARNA28, EEF1A1, RPS3, SRP54, TRPV4, GADD45G, ASCC3, 5S, SNRPA, RPS2, RPL32, EIF5B, KAT6B, RPS19, RPL6
